Phenotype: decreased circulating interleukin-12b level
Species: Mus musculus
Database: Mouse Genome Informatics, Mammalian Phenotype annotations of single-gene genotypes
Description: reduction in the amount in the blood of the p40 cytokine subunit that is a component of both interleukin-12 and interleukin-23
Identifier: MP:0008648
Synonyms: decreased circulating IL-12b level; decreased circulating IL-12p40 level; decreased circulating IL-23b level; decreased circulating IL-23p40 level; decreased circulating interleukin-12 beta chain level; decreased circulating interleukin-12p40 level
Parent terms: is a decreased circulating interleukin-12 level; is a abnormal circulating interleukin-12b level

Genes whose perturbation gives this phenotype (11):
- AW112010 (expressed sequence AW112010): AW112010<em2Flv>/AW112010<em2Flv> PMID:30542152
- Ifit2 (interferon-induced protein with tetratricopeptide repeats 2): Ifit2<tm1.1Ebsb>/Ifit2<tm1.1Ebsb> PMID:24014876
- Il22 (interleukin 22): Il22<tm1.1Lex>/Il22<tm1.1Lex> PMID:22038916
- Irf5 (interferon regulatory factor 5): Irf5<tm1Ttg>/Irf5<tm1Ttg> PMID:15665823
- Myd88 (myeloid differentiation primary response gene 88): Myd88<tm1Hlz>/Myd88<tm1Hlz> PMID:22586041
- Nlrp3 (NLR family, pyrin domain containing 3): Nlrp3<tm3.1Hhf>/Nlrp3<+> PMID:22558291
- Peli1 (pellino 1): Peli1<tm1Tigm>/Peli1<tm1Tigm> PMID:19734906
- Siglech (sialic acid binding Ig-like lectin H): Siglech<tm1.1Ksat>/Siglech<tm1.1Ksat> PMID:22177923
- Ticam1 (TIR domain containing adaptor molecule 1): Ticam1<tm1Aki>/Ticam1<tm1Aki> PMID:18178804
- Trpm2 (transient receptor potential cation channel, subfamily M, member 2): Trpm2<tm1.1Alp>/Trpm2<tm1.1Alp> PMID:21709234
- Unc93b1 (unc-93 homolog B1, TLR signaling regulator): Unc93b1<tm1(KOMP)Vlcg>/Unc93b1<tm1(KOMP)Vlcg> PMID:24778236
